Organism: Mus musculus
Source: MSigDB 2026.2.Mm, GO molecular function

Members (82):
- N4bp2 (NEDD4 binding protein 2)
- Dnase1l1 (deoxyribonuclease 1-like 1)
- Mus81 (MUS81 structure-specific endonuclease subunit)
- Bivm (basic, immunoglobulin-like variable motif containing)
- Dclre1c (DNA cross-link repair 1C)
- Uchl3 (ubiquitin carboxyl-terminal esterase L3 (ubiquitin thiolesterase))
- Neil3 (nei like 3 (E. coli))
- Rag1 (recombination activating 1)
- Spo11 (SPO11 initiator of meiotic double stranded breaks)
- Dffb (DNA fragmentation factor, beta subunit)
- Mlh1 (mutL homolog 1)
- Zranb3 (zinc finger, RAN-binding domain containing 3)
- Ercc1 (excision repair cross-complementing rodent repair deficiency, complementation group 1)
- Dnase1l3 (deoxyribonuclease 1-like 3)
- Exo5 (exonuclease 5)
- Slx1b (structure-specific endonuclease subunit SLX1B)
- Ercc4 (excision repair cross-complementing rodent repair deficiency, complementation group 4)
- Hmga1 (high mobility group AT-hook 1)
- Fen1 (flap structure specific endonuclease 1)
- Neil1 (nei endonuclease VIII-like 1 (E. coli))
- Xrcc3 (X-ray repair complementing 3)
- Exog (exo/endonuclease G)
- Rad9a (RAD9 checkpoint clamp component A)
- Dclre1b (DNA cross-link repair 1B)
- Trex2 (three prime repair exonuclease 2)
- Xrcc6 (X-ray repair cross complementing 6)
- Eme1 (essential meiotic structure-specific endonuclease 1)
- Dna2 (DNA replication helicase/nuclease 2)
- Polg (polymerase (DNA directed), gamma)
- Dnase2b (deoxyribonuclease II beta)
- Nme1 (NME/NM23 nucleoside diphosphate kinase 1)
- Dnase1l2 (deoxyribonuclease 1-like 2)
- Xrcc5 (X-ray repair complementing 5)
- Pld3 (phospholipase D family member 3)
- Endog (endonuclease G)
- Nme8 (NME/NM23 family member 8)
- Tatdn3 (TatD DNase domain containing 3)
- Aen (apoptosis enhancing nuclease)
- Polb (polymerase (DNA directed), beta)
- Trex1 (three prime repair exonuclease 1)
- Aste1 (asteroid homolog 1)
- Ankle1 (ankyrin repeat and LEM domain containing 1)
- Exo1 (exonuclease 1)
- Snd1 (staphylococcal nuclease and tudor domain containing 1)
- Nme7 (NME/NM23 family member 7)
- Pole (polymerase (DNA directed), epsilon)
- Nme5 (NME/NM23 family member 5)
- Gen1 (GEN1, Holliday junction 5' flap endonuclease)
- Pld4 (phospholipase D family member 4)
- Xrcc4 (X-ray repair complementing 4)
- Apex2 (apurinic/apyrimidinic endonuclease 2)
- Ercc5 (excision repair cross-complementing rodent repair deficiency, complementation group 5)
- Hmga2 (high mobility group AT-hook 2)
- Rps3 (ribosomal protein S3)
- Pms2 (PMS1 homolog2, mismatch repair system component)
- Rad50 (RAD50 double strand break repair protein)
- Fan1 (FANCD2/FANCI-associated nuclease 1)
- Ptbp1 (polypyrimidine tract binding protein 1)
- Neil2 (nei like 2 (E. coli))
- Alkbh1 (alkB homolog 1, histone H2A dioxygenase)
- Endov (endonuclease V)
- Rad51c (RAD51 paralog C)
- Dicer1 (dicer 1, ribonuclease type III)
- Aplf (aprataxin and PNKP like factor)
- Rexo2 (RNA exonuclease 2)
- Exd2 (exonuclease 3'-5' domain containing 2)
- Nthl1 (nth (endonuclease III)-like 1 (E.coli))
- Isg20 (interferon-stimulated protein)
- Ogg1 (8-oxoguanine DNA-glycosylase 1)
- Eme2 (essential meiotic structure-specific endonuclease subunit 2)
- Rbbp8 (retinoblastoma binding protein 8, endonuclease)
- Apex1 (apurinic/apyrimidinic endonuclease 1)
- Dnase2a (deoxyribonuclease II alpha)
- Xrcc1 (X-ray repair complementing 1)
- Pold1 (polymerase (DNA directed), delta 1, catalytic subunit)
- Dclre1a (DNA cross-link repair 1A)
- Tatdn1 (TatD DNase domain containing 1)
- Meiob (meiosis specific with OB domains)
- Setmar (SET domain without mariner transposase fusion)
- Dnase1 (deoxyribonuclease I)
- Mgme1 (mitochondrial genome maintenance exonuclease 1)
- Mre11a (MRE11A homolog A, double strand break repair nuclease)

Gene list: GOMF_DNA_NUCLEASE_ACTIVITY
DNA nuclease activity
Exact source: GO:0004536
